Organism: Saccharomyces cerevisiae S288C
Source: Saccharomyces Genome Database phenotype annotations

Genes whose perturbation gives this phenotype (1):
- YFH1 (ferroxidase): null, classical genetics PMID:16510442

Phenotype: protein activity: normal (manganese(II) chloride)
Parent terms: is a protein activity: normal
